Compound: PD234000
Species: Homo sapiens
Database: Probes & Drugs

Targets (11):
- TSHR (thyroid stimulating hormone receptor): biochemical pActivity 4.6
- CASP1 (caspase 1): biochemical pActivity 4.4
- KDM4E (lysine demethylase 4E): biochemical pActivity 4.4
- MAPT (microtubule associated protein tau): biochemical pActivity 4.5
- ALDH1A1 (aldehyde dehydrogenase 1 family member A1): biochemical pActivity 4.4
- TP53 (tumor protein p53): biochemical pActivity 4.8
- CASP7 (caspase 7): biochemical pActivity 4.5
- NPC1 (NPC intracellular cholesterol transporter 1): biochemical pActivity 5.9
- HSD17B10 (hydroxysteroid 17-beta dehydrogenase 10): biochemical pActivity 4.4
- HCRTR1 (hypocretin receptor 1): cellular pActivity 5.62
- USP2 (ubiquitin specific peptidase 2): biochemical pActivity 4.72
